Organism: Xenopus tropicalis
Source: Alliance of Genome Resources disease annotations
Evidence codes: IEA electronic annotation

Associated genes (2):
- abca4 (ATP binding cassette subfamily A member 4): implicated via orthology, IEA based on ABCA4 (Hsa)
- impg1 (interphotoreceptor matrix proteoglycan 1): implicated via orthology, IEA based on IMPG1 (Hsa)

Disease: retinitis pigmentosa 91
A retinitis pigmentosa characterized by night blindness and constriction of visual fields, with bone-spicule pigmentation, attenuation of retinal vessels, and optic disc pallor on funduscopy that has material basis in heterozygous mutation in the IMPG1 gene on chromosome 6q14.
Identifier: DOID:0061106
Synonyms: BCAMD; benign concentric annular macular dystrophy; bull's eye maculopathy; Concentric Annular Macular Dystrophy; MCDCA; RP91
Parent terms: is a autosomal dominant disease; is a retinitis pigmentosa; is a macular degeneration
